# nephron tubule epithelial cell differentiation

Organism: Macaca mulatta
Source: Gene Ontology annotations
Aspect: biological process
Evidence codes: ISS sequence or structural similarity

The process in which relatively unspecialized cells acquire specialized structural and/or functional features that characterize the cells of the nephron tubule as it progresses from its formation to the mature state.

Genes annotated directly (1):
- MTSS1 (MTSS I-BAR domain containing 1): involved in, ISS

Identifier: GO:0072160
Parent terms: is a epithelial cell differentiation involved in kidney development; part of nephron tubule development
